# Insulinoma

Organism: Homo sapiens
Source: Human Phenotype Ontology gene annotations

A type of tumor of the pancreatic beta cells that secretes excess insulin and can result in hypoglycemia.

Genes with this phenotype in their diseases (4):
- CDKN1B (cyclin dependent kinase inhibitor 1B): Multiple endocrine neoplasia type 1 (ORPHA:652, occasional); Multiple endocrine neoplasia type 4 (ORPHA:276152, frequent)
- CDKN2B (cyclin dependent kinase inhibitor 2B): Multiple endocrine neoplasia type 1 (ORPHA:652, occasional)
- MAFA (MAF bZIP transcription factor A): Islet Cell Adenomatosis (OMIM:147630, 10/24)
- MEN1 (menin 1): Multiple endocrine neoplasia type 1 (ORPHA:652, occasional); multiple endocrine neoplasia type 1 (OMIM:131100, 3/30)

Identifier: HP:0012197
Synonyms: Pancreatic insulinoma
Parent terms: is a Pancreatic islet cell adenoma
